Organism: Homo sapiens
Source: Enrichr library Rare Diseases AutoRIF ARCHS4 Predictions
Set type: genes associated with a disease
Resource: https://amp.pharm.mssm.edu/geneshot/

Genes (200):
ABCB4, ABCC6P1, ACSM2A, ACSM5, ADH1A, ADH4, ADH6, AFM, AGXT, AHCTF1, ALB, ALDH4A1, AMBP, ANAPC1, ANGPTL3, AOX1, APOA5, APOC4-APOC2, APOF, APOH, ARG1, ARHGAP11A, ASCC3, ASGR2, ATAD2,
BIRC6, BUB1, BUB1B, C4A, C4BPA, C5, C8A, C8B, C9, CDK12, CEP85, CFHR2, CFHR5, CFI, CHAF1A, CKAP5, CNOT1, CPB2, CPN2, CSE1L, CYP2C8, CYP2C9, CYP2E1, CYP4A11, DDI2,
DHX15, DMRTB1, DNMT1, DPYS, EIF3A, EIF4G1, EP300, ESCO2, ETF1, F11, F2, F9, FANCI, FGA, FGB, FGL1, FTCD, G3BP1, GATA4, GCN1, GEMIN5, GLYATL1, HCFC1, HEATR1, HECTD1,
HNRNPU, HPD, HPR, HPX, HS2ST1, HSD17B6, HSPD1, HUWE1, ICE1, INCENP, INHA, INHBC, IPO5, IPO7, IPO8, ITIH1, ITIH3, ITIH4, ITPR2, JADE3, KDM3B, KNG1, KPNB1, KTN1, LARP4,
LRP6, LRPPRC, MAT1A, MBL2, MCM3, MCM4, MDN1, MED13, MEX3C, MGA, MST1, MTND4P20, MTOR, NCAPG2, NDC1, NEMP1, NIPBL, NPC1, NSD1, NSD2, NUFIP2, NUP153, NUP205, NUP98, ORM1,
ORM2, OSBP, PAH, PANK3, PAXIP1, PCNA, PHF8, PLG, POLA1, POLE, POLR1A, POR, PPRC1, PRKDC, PROC, PRODH2, PROSER1, PRPF8, PSME4, RANBP2, RBM12, RBM15, RBM27, RIF1, SAA4,
SCAF8, SCARB1, SERBP1, SERPINA4, SERPINA5, SERPINC1, SERPIND1, SERPINF2, SF3B3, SFPQ, SHMT1, SIN3A, SLC22A1, SLC2A2, SLC38A2, SLC39A14, SLC47A1, SLCO1B1, SMC1A, SMC4, SMG1, SNX5, SULT2A1, SUPT16H, TAB3,
TAF4B, TASOR2, TCF20, TENT4A, TICRR, TMPO, TOPBP1, TPR, TPRXL, TRIP12, TRRAP, UBA2, UBR4, UBR5, UGGT1, UGT2B10, UGT2B7, URB1, USP24, USP7, VTN, VWA8, WAPL, WWC2, XPO1

Gene set: Premature ovarian failure familial
